PPP2CB
Homo sapiens, miEAA, NPInter mature

microRNAs (122):
hsa-miR-374a-3p hsa-miR-518d-3p hsa-miR-130a-3p hsa-miR-183-3p hsa-miR-559 hsa-miR-618 hsa-miR-1305 hsa-miR-200a-3p hsa-miR-3163 hsa-miR-22-3p hsa-miR-545-3p hsa-miR-130b-3p hsa-miR-518e-3p hsa-miR-223-3p hsa-miR-1202 hsa-miR-518f-3p hsa-miR-455-3p hsa-miR-4282 hsa-miR-548j-5p hsa-miR-433-3p hsa-miR-505-3p hsa-miR-32-3p hsa-miR-3159 hsa-miR-301b-3p hsa-miR-129-2-3p
hsa-miR-548h-5p hsa-miR-133b hsa-miR-519c-3p hsa-miR-1910-5p hsa-miR-410-3p hsa-miR-421 hsa-miR-302d-3p hsa-miR-3134 hsa-miR-365b-3p hsa-miR-1244 hsa-miR-3144-3p hsa-miR-132-3p hsa-miR-548a-5p hsa-miR-143-3p hsa-miR-541-3p hsa-miR-150-3p hsa-miR-141-3p hsa-miR-519b-3p hsa-miR-549a-3p hsa-miR-3202 hsa-miR-369-3p hsa-miR-548w hsa-miR-532-3p hsa-miR-302b-3p hsa-miR-488-3p
hsa-miR-490-3p hsa-miR-4280 hsa-miR-548c-3p hsa-miR-2053 hsa-miR-212-5p hsa-miR-216a-3p hsa-miR-155-3p hsa-miR-607 hsa-miR-625-3p hsa-miR-548i hsa-miR-101-3p hsa-miR-301a-3p hsa-miR-494-3p hsa-miR-622 hsa-miR-519a-3p hsa-miR-4262 hsa-miR-216b-5p hsa-miR-4264 hsa-miR-29b-1-5p hsa-miR-215-5p hsa-miR-493-3p hsa-miR-518c-3p hsa-miR-188-3p hsa-miR-518b hsa-miR-145-3p
hsa-miR-199b-5p hsa-miR-888-3p hsa-miR-23c hsa-miR-1178-3p hsa-miR-518a-3p hsa-miR-569 hsa-miR-3065-3p hsa-miR-548b-3p hsa-miR-586 hsa-miR-181b-3p hsa-miR-340-3p hsa-miR-129-5p hsa-miR-6866-3p hsa-miR-935 hsa-miR-425-5p hsa-miR-212-3p hsa-miR-133a-3p hsa-miR-425-3p hsa-miR-1183 hsa-miR-205-3p hsa-miR-1271-5p hsa-miR-144-3p hsa-miR-374b-3p hsa-miR-1261 hsa-miR-1185-5p
hsa-miR-454-3p hsa-miR-196a-3p hsa-miR-1246 hsa-miR-3153 hsa-miR-30e-3p hsa-miR-548d-3p hsa-miR-1252-5p hsa-miR-365a-3p hsa-miR-944 hsa-miR-30a-3p hsa-miR-1284 hsa-miR-185-3p hsa-miR-30d-3p hsa-miR-3154 hsa-miR-218-1-3p hsa-miR-491-3p hsa-miR-513a-3p hsa-miR-636 hsa-miR-3179 hsa-miR-3666 hsa-miR-96-3p hsa-miR-192-3p
